Organism: Mus musculus
Source: CellMarker 2.0
Tissue: Ovary
Condition: normal

Marker genes (2):
- Cd19 (CD19 antigen): experiment (PMID 31940494)
- Ptprc (protein tyrosine phosphatase receptor type C): experiment (PMID 31940494)

Cell type: B cell, Ovary
Cell Ontology: CL:0000236
Papers: Mouse Ovarian Cancer Models Recapitulate the Human Tumor Microenvironment and Patient Response to Treatment. Cell reports 2020 (PMID 31940494)
